autosomal recessive chronic granulomatous disease 2
Homo sapiens, Alliance of Genome Resources disease annotations

A chronic granulomatous disease characterized by autosomal recessive inheritance that has material basis in mutation in the NCF2 gene on chromosome 1q25.

Identifier: DOID:0070191
Synonyms: autosomal recessive CGD, cytochrome B-positive, type II; autosomal recessive chronic granulomatous disease, cytochrome B-positive, type 2; autosomal recessive chronic granulomatous disease cytochrome b-positive type II; CDG2; CGD2; chronic granulomatous disease due to deficiency of NCF-2
Parent terms: is a autosomal recessive disease; is a chronic granulomatous disease
Evidence codes: IAGP association of genotype and phenotype

Associated genes (1):
- NCF2 (neutrophil cytosolic factor 2): implicated, IAGP
